PMC2999296 F2
Homo sapiens, Enrichr library PFOCR Pathways 2023

Study: PMC2999296
Set type: genes read from a pathway figure of a published paper
Resource: https://pfocr.wikipathways.org/

Genes (9):
- CD14 (CD14 molecule)
- IRAK1 (interleukin 1 receptor associated kinase 1)
- IRAK4 (interleukin 1 receptor associated kinase 4)
- LBP (lipopolysaccharide binding protein)
- MYD88 (MYD88 innate immune signal transduction adaptor)
- TBK1 (TANK binding kinase 1)
- TIRAP (TIR domain containing adaptor protein)
- TLR4 (toll like receptor 4)
- TRAF6 (TNF receptor associated factor 6)
